autosomal recessive limb-girdle muscular dystrophy type 2A
Rattus norvegicus, Rat Genome Database disease ontology annotations

An autosomal recessive limb-girdle muscular dystrophy that has material basis in homozygous or compound heterozygous mutation in the gene encoding the proteolytic enzyme calpain-3 (CAPN3) on chromosome 15q15.

Identifier: DOID:0110275
Synonyms: autosomal recessive limb-girdle muscular dystrophy, 1; calpainopathy; Leyden-Moebius muscular dystrophy; LGMD2; LGMD2A; LGMDR1
Parent terms: is a autosomal recessive limb-girdle muscular dystrophy
Evidence codes: ISO sequence orthology; ISS sequence or structural similarity

Genes annotated directly (6):
- Notch1 (notch receptor 1): ISO from ClinVar PMID:25500235
- Palld (palladin, cytoskeletal associated protein): ISO from ClinVar PMID:25326637
- Foxred1 (FAD-dependent oxidoreductase domain containing 1): ISO from ClinVar PMID:25326637
- Slc9a6 (solute carrier family 9 member A6): ISO from ClinVar PMID:25741868
- Capn3 (calpain 3): ISO from CTD; ISO from OMIM; ISO from ClinVar PMID:10102422; 2 more
- Clasp1 (cytoplasmic linker associated protein 1): ISO from ClinVar PMID:25326637
